Organism: Caenorhabditis elegans
Source: Alliance of Genome Resources curated wild-type expression

Genes expressed here (3):
- egl-18 (Putative transcription factor egl-18): (Nematoda Life Stage, in situ reporter) PMID:11532911
- elt-6 (Transcription factor elt-6): (Nematoda Life Stage, in situ reporter) PMID:11532911
- ten-1 (EGF-like domain-containing protein;Teneurin-1;Tox-GHH domain-containing protein): (Nematoda Life Stage, in situ reporter) PMID:15936327

Structure: ABprpappap
embryonic cell
Identifier: WBbt:0006561
Parent terms: is a embryonic cell
